Phenotype: resistance to chemicals: increased (N-methylaniline)
Species: Saccharomyces cerevisiae S288C
Database: Saccharomyces Genome Database phenotype annotations
Parent terms: is a resistance to chemicals: increased

Genes whose perturbation gives this phenotype (42):
- SEC15 (Rab GTPase-binding exocyst subunit SEC15): null, heterozygous diploid, competitive growth, increased resistance to the IC20 concentration of N-methylaniline relative to wt PMID:36087727
- HRR25 (serine/threonine protein kinase HRR25): null, heterozygous diploid, competitive growth, increased resistance to the IC50 concentration of N-methylaniline relative to wt PMID:36087727
- GNA1 (glucosamine 6-phosphate N-acetyltransferase): null, heterozygous diploid, competitive growth, increased resistance to the IC50 concentration of N-methylaniline relative to wt PMID:36087727
- SEC7 (Arf family guanine nucleotide exchange factor SEC7): null, heterozygous diploid, competitive growth, increased resistance to the IC50 concentration of N-methylaniline relative to wt PMID:36087727
- ARH1 (NADPH-adrenodoxin reductase): null, heterozygous diploid, competitive growth, increased resistance to the IC50 concentration of N-methylaniline relative to wt PMID:36087727
- MCM2 (MCM DNA helicase complex subunit MCM2): null, heterozygous diploid, competitive growth, increased resistance to the IC50 concentration of N-methylaniline relative to wt PMID:36087727
- POL3 (DNA-directed DNA polymerase delta POL3): null, heterozygous diploid, competitive growth, increased resistance to the IC50 concentration of N-methylaniline relative to wt PMID:36087727
- RPL30 (60S ribosomal protein eL30 RPL30): null, heterozygous diploid, competitive growth, increased resistance to the IC20 concentration of N-methylaniline relative to wt PMID:36087727
- CFT2 (cleavage polyadenylation factor subunit CFT2): null, heterozygous diploid, competitive growth, increased resistance to the IC20 concentration of N-methylaniline relative to wt PMID:36087727
- KRE5 (Kre5p): null, heterozygous diploid, competitive growth, increased resistance to the IC50 concentration of N-methylaniline relative to wt PMID:36087727
- BCP1 (protein-transporting protein BCP1): null, heterozygous diploid, competitive growth, increased resistance to the IC50 concentration of N-methylaniline relative to wt PMID:36087727
- ORC4 (origin recognition complex subunit 4): null, heterozygous diploid, competitive growth, increased resistance to the IC50 concentration of N-methylaniline relative to wt PMID:36087727
- PIS1 (CDP-diacylglycerol--inositol 3-phosphatidyltransferase): null, heterozygous diploid, competitive growth, increased resistance to the IC50 concentration of N-methylaniline relative to wt PMID:36087727
- RSC58 (Rsc58p): null, heterozygous diploid, competitive growth, increased resistance to the IC10 concentration of N-methylaniline relative to wt PMID:36087727
- CDC25 (Ras family guanine nucleotide exchange factor CDC25): null, heterozygous diploid, competitive growth, increased resistance to the IC50 concentration of N-methylaniline relative to wt PMID:36087727
- DED81 (asparagine--tRNA ligase DED81): null, heterozygous diploid, competitive growth, increased resistance to the IC50 concentration of N-methylaniline relative to wt PMID:36087727
- HSF1 (stress-responsive transcription factor HSF1): null, heterozygous diploid, competitive growth, increased resistance to the IC50 concentration of N-methylaniline relative to wt PMID:36087727
- APC5 (anaphase promoting complex subunit 5): null, heterozygous diploid, competitive growth, increased resistance to the IC20 concentration of N-methylaniline relative to wt PMID:36087727
- MED7 (mediator complex subunit MED7): null, heterozygous diploid, competitive growth, increased resistance to the IC50 concentration of N-methylaniline relative to wt PMID:36087727
- ARP9 (Arp9p): null, heterozygous diploid, competitive growth, increased resistance to the IC20 concentration of N-methylaniline relative to wt PMID:36087727
- ARP7 (Arp7p): null, heterozygous diploid, competitive growth, increased resistance to the IC50 concentration of N-methylaniline relative to wt PMID:36087727
- AUR1 (inositol phosphorylceramide synthase): null, heterozygous diploid, competitive growth, increased resistance to the IC50 concentration of N-methylaniline relative to wt PMID:36087727
- TSC11 (TORC2 complex subunit TSC11): null, heterozygous diploid, competitive growth, increased resistance to the IC50 concentration of N-methylaniline relative to wt PMID:36087727
- NOC2 (mRNA-binding ribosome synthesis protein NOC2): null, heterozygous diploid, competitive growth, increased resistance to the IC50 concentration of N-methylaniline relative to wt PMID:36087727
- YBL073W: null, heterozygous diploid, competitive growth, increased resistance to the IC50 concentration of N-methylaniline relative to wt PMID:36087727
- TRS20 (TRAPP subunit TRS20): null, heterozygous diploid, competitive growth, increased resistance to the IC50 concentration of N-methylaniline relative to wt PMID:36087727
- RSP5 (NEDD4 family E3 ubiquitin-protein ligase): null, heterozygous diploid, competitive growth, increased resistance to the IC50 concentration of N-methylaniline relative to wt PMID:36087727
- CDC28 (cyclin-dependent serine/threonine-protein kinase CDC28): null, heterozygous diploid, competitive growth, increased resistance to the IC50 concentration of N-methylaniline relative to wt PMID:36087727
- CBK1 (serine/threonine protein kinase CBK1): null, heterozygous diploid, competitive growth, increased resistance to the IC50 concentration of N-methylaniline relative to wt PMID:36087727
- ERG10 (acetyl-CoA C-acetyltransferase): null, heterozygous diploid, competitive growth, increased resistance to the IC20 concentration of N-methylaniline relative to wt PMID:36087727
- TAF9 (chromatin modification protein): null, heterozygous diploid, competitive growth, increased resistance to the IC50 concentration of N-methylaniline relative to wt PMID:36087727
- RPA135 (DNA-directed RNA polymerase I core subunit RPA135): null, heterozygous diploid, competitive growth, increased resistance to the IC50 concentration of N-methylaniline relative to wt PMID:36087727
- YPP1 (Ypp1p): null, heterozygous diploid, competitive growth, increased resistance to the IC50 concentration of N-methylaniline relative to wt PMID:36087727
- CDC34 (SCF E2 ubiquitin-protein ligase catalytic subunit CDC34): null, heterozygous diploid, competitive growth, increased resistance to the IC20 concentration of N-methylaniline relative to wt PMID:36087727
- TUB1 (alpha-tubulin TUB1): null, heterozygous diploid, competitive growth, increased resistance to the IC50 concentration of N-methylaniline relative to wt PMID:36087727
- RPL32 (60S ribosomal protein eL32 RPL32): null, heterozygous diploid, competitive growth, increased resistance to the IC10 concentration of N-methylaniline relative to wt PMID:36087727
- NCB2 (negative cofactor 2 transcription regulator complex subunit NCB2): null, heterozygous diploid, competitive growth, increased resistance to the IC50 concentration of N-methylaniline relative to wt PMID:36087727
- CDC5 (polo kinase CDC5): null, heterozygous diploid, competitive growth, increased resistance to the IC50 concentration of N-methylaniline relative to wt PMID:36087727
- IPI1 (Ipi1p): null, heterozygous diploid, competitive growth, increased resistance to the IC50 concentration of N-methylaniline relative to wt PMID:36087727
- SEC24 (COPII subunit SEC24): null, heterozygous diploid, competitive growth, increased resistance to the IC50 concentration of N-methylaniline relative to wt PMID:36087727
- MCM4 (MCM DNA helicase complex subunit MCM4): null, heterozygous diploid, competitive growth, increased resistance to the IC50 concentration of N-methylaniline relative to wt PMID:36087727
- TRE2 (putative zinc metalloprotease): null, heterozygous diploid, competitive growth, increased resistance to the IC50 concentration of N-methylaniline relative to wt PMID:36087727
